Kinase: PIM2 (Pim-2 proto-oncogene, serine/threonine kinase)
Species: Homo sapiens
Database: KEA3, STRING.bind library
Content: physical partners from STRING

Interacting proteins (20):
- CAB39 (calcium binding protein 39)
- CAB39L (calcium binding protein 39 like)
- CAMKK1 (calcium/calmodulin dependent protein kinase kinase 1)
- CAMKK2 (calcium/calmodulin dependent protein kinase kinase 2)
- OXSR1 (oxidative stress responsive kinase 1)
- PIM1 (Pim-1 proto-oncogene, serine/threonine kinase)
- PRKAB1 (protein kinase AMP-activated non-catalytic subunit beta 1)
- PRKAB2 (protein kinase AMP-activated non-catalytic subunit beta 2)
- PRKAG1 (protein kinase AMP-activated non-catalytic subunit gamma 1)
- PRKAG2 (protein kinase AMP-activated non-catalytic subunit gamma 2)
- PRKAG3 (protein kinase AMP-activated non-catalytic subunit gamma 3)
- SLC2A10 (solute carrier family 2 member 10)
- SLC2A12 (solute carrier family 2 member 12)
- SLC2A13 (solute carrier family 2 member 13)
- SLC2A6 (solute carrier family 2 member 6)
- SLC2A8 (solute carrier family 2 member 8)
- STK39 (serine/threonine kinase 39)
- STRADA (STE20 related adaptor alpha)
- STRADB (STE20 related adaptor beta)
- ZFP36 (ZFP36 zinc finger CCCH-type)
